Organism: Bos taurus
Source: Gene Ontology annotations
Aspect: biological process
Evidence codes: IDA direct assay; IEA electronic annotation

Genes annotated directly (2):
- WEE2 (WEE2 oocyte meiosis inhibiting kinase): involved in, IEA
- WBP2NL (WBP2 N-terminal like): acts upstream of or within, IDA PMID:17289678

GO term: female pronucleus assembly
Assembly of the haploid nucleus of the unfertilized egg.
Identifier: GO:0035038
Parent terms: is a nucleus organization; is a organelle assembly; part of single fertilization
